ABalaaap
Caenorhabditis elegans, WormBase anatomy annotations

embryonic cell

Identifier: WBbt:0005982
Parent terms: is a embryonic cell

Genes expressed here (6):
- ceh-37 (Homeobox domain-containing protein;Homeobox protein ceh-37): WBPaper00046864
- cnd-1 (Neurogenic differentiation factor 1): WBPaper00040986; WBPaper00031983
- egl-18 (Putative transcription factor egl-18): WBPaper00004833
- elt-6 (Transcription factor elt-6): WBPaper00004833
- hcp-3 (Histone H3-like centromeric protein hcp-3): uncertain, WBPaper00005281
- hlh-2 (Helix-loop-helix protein hlh-2): WBPaper00002826

Genes expressed here: WBPaper00040986 (33):
- aptf-4 (Transcription factor aptf-4)
- attf-2 (AT hook Transcription Factor family)
- B0310.2 (C2H2-type domain-containing protein;Putative zinc finger protein B0310.2)
- cdc-5L (Cell division cycle 5-like protein)
- ceh-21 (Homeobox protein ceh-21)
- ceh-32 (Homeobox protein ceh-32)
- ceh-43 (Homeobox domain-containing protein;Homeobox protein ceh-43)
- ceh-6 (Homeobox protein ceh-6)
- cep-1 (Transcription factor cep-1)
- die-1 (C2H2-type domain-containing protein)
- dsl-1 (Delta-like protein dsl-1)
- eef-1A.1 (Elongation factor 1-alpha)
- egl-27 (Egg-laying defective protein 27;GATA-type domain-containing protein)
- F16B12.6 (DUF7747 domain-containing protein)
- fkh-4 (Forkhead box protein fkh-4)
- hmg-1.2 (High mobility group protein 1.2)
- isw-1 (Chromatin-remodeling complex ATPase chain isw-1)
- lin-13 (Zinc finger protein lin-13)
- lsy-27 (Zinc finger protein lsy-27)
- mep-1 (MOG interacting and ectopic P-granules protein 1)
- mml-1 (BHLH domain-containing protein;Protein WBSCR14 homolog)
- moe-3 (CCCH-type zinc finger protein moe-3)
- myrf-2 (Myelin regulatory factor homolog 2, N-terminal)
- nfyb-1 (Nuclear transcription factor Y subunit nfyb-1)
- pes-1 (Forkhead box protein pes-1)
- ref-1 (Regulator of fusion ref-1)
- sdz-28 (BTB domain-containing protein)
- sma-9 (Transcription factor sma-9)
- swsn-7 (ARID domain-containing protein;SWI/SNF chromatin remodeling complex subunit swsn-7)
- T22C8.3 (C2H2-type domain-containing protein)
- tbx-11 (Putative T-box protein 11)
- tlp-1 (Zinc finger protein tlp-1)
- ZK185.1 (C2H2-type domain-containing protein;Coiled-coil domain-containing protein 52)
